negative regulation of protein oligomerization
Canis lupus familiaris, Gene Ontology annotations

Any process that stops, prevents, or reduces the frequency, rate or extent of protein oligomerization.

Identifier: GO:0032460
Synonyms: down regulation of protein oligomerization; down-regulation of protein oligomerization; downregulation of protein oligomerization
Parent terms: is a negative regulation of protein-containing complex assembly; is a regulation of protein oligomerization
Regulates: negatively regulates protein complex oligomerization
Child terms with annotated genes: negative regulation of protein homooligomerization (1)
Aspect: biological process
Evidence codes: IEA electronic annotation

Genes annotated directly (1):
- EP300 (E1A binding protein p300): involved in, IEA

Further genes annotated to more specific terms (1):
JMJD6
